Gene set: germline precursor cell(WBbt:0006849)
Species: Caenorhabditis elegans
Database: WormEnrichr library Anatomic Associations WormBase 2018
Set type: genes associated with an anatomical structure

Genes (40):
cdc-25.1, ced-7, cgh-1, daf-18, dao-5, gem-4, gld-4, gpa-16, hmr-1, hsp-90, htp-3, ima-2, inx-14, inx-21, inx-22, inx-8, inx-9, klp-18, let-502, lin-26, mcm-4, mdf-1, mel-11, mes-2, mes-3,
mes-4, mes-6, mom-2, nos-1, nos-2, nos-3, pan-1, pgl-1, rec-8, set-2, spn-4, sun-1, vab-1, vbh-1, xnd-1
